Gene set: WP_GPCRS_NON_ODORANT
Species: Mus musculus
Database: MSigDB 2026.2.Mm, WikiPathways
Description: GPCRs non odorant
Exact source: WP1396

Members (266):
Ltb4r2, Tas2r103, Gpr143, Grm6, Fzd9, Adra1a, Ccrl2, Npsr1, S1pr2, Cysltr2, Hrh4, Prlhr, Hcrtr2, Grm4, Ghsr, Ptger4, Avpr2, Aplnr, Drd5, Adra2b, F2rl2, Adgrb2, P2ry4, Tas2r123, Ptgdr,
Htr7, Tas2r144, Ccr7, Gprc5a, P2ry10, Gipr, Gpr174, Grm3, Nmur1, Tbxa2r, F2rl1, Pth2r, Opn5, Adgrl2, Tas2r130, Drd3, Cxcr4, Cxcr5, Tas2r137, Adra1b, Htr2c, Lpar6, Fzd6, Adgrb3, Rxfp4,
Npy6r, Gabbr1, Cysltr1, Grpr, Ccr10, Grm8, Pth1r, Fpr1, Nmur2, Gpr132, Kiss1r, Lpar2, Htr6, Ffar4, Npy5r, Ccr3, Cnr2, Lpar5, Gpr65, Htr1b, F2r, Ackr3, Oprm1, Lhcgr, Ccr2,
Galr2, Vipr1, Htr5b, Opn3, Npy4r, Ptgir, Agtr2, Tas2r140, Ackr2, Tas2r118, Cckar, Gprc5d, Galr1, Npy1r, Fzd4, P2ry12, Rgr, Oxgr1, Mc5r, Ccr4, S1pr4, P2ry1, Oprk1, S1pr1, Cxcr6,
Calcrl, Ackr1, Tacr3, C5ar1, Cnr1, Gpr119, Gpr18, Gpr50, F2rl3, Taar1, Gpr15, Cxcr3, Sstr2, Mc1r, Ccr6, Gabbr2, S1pr5, Opn4, P2ry6, Drd2, P2ry2, Bdkrb1, Htr1d, Glp2r, Adgrl3,
Rxfp2, Calcr, Agtr1a, C3ar1, Mas1, Tacr1, Celsr1, Tas2r126, Gcgr, Casr, Gper1, Ghrhr, Fshr, Adra2c, Ptgfr, Adcyap1r1, Hcrtr1, Sctr, Mtnr1b, Nmbr, Sstr5, Ffar1, Cx3cr1, Adgre4, Chrm5,
Adora1, Gpbar1, Ccr1l1, Ptger3, Vipr2, P2ry14, Oprd1, Rxfp3, Celsr2, Hrh3, Adgrg1, Chrm3, Mchr1, Drd1, Npbwr1, Gnrhr, Adora3, Mc3r, Tas2r108, Tshr, Adora2b, Ptger2, Prokr2, S1pr3, Adora2a,
Ptger1, Qrfpr, Chrm4, Bdkrb2, Uts2r, Fzd3, Htr4, Oxtr, Mc4r, Chrm2, Adrb3, Adgrb1, Gpr17, Ccr8, Adgrl4, Ccr1, Npffr2, Htr1f, Mc2r, Xcr1, Adgre1, Htr1a, Htr2a, Ffar3, Sucnr1,
Ptafr, Grm1, Adgrl1, Rrh, Adgre5, Gpr68, Sstr4, Trhr, Cxcr2, Sstr1, Ednrb, Ntsr1, Fzd5, Grm2, Lpar4, Avpr1b, Adrb2, Smo, Drd4, Sstr3, Agtr1b, Chrm1, Glp1r, Gprc6a, Prokr1,
Hrh1, Hcar2, Fzd1, Rxfp1, Lpar3, Tas2r121, Grm7, Adrb1, Gprc5b, Avpr1a, Gpr6, Ntsr2, Fzd7, Tacr2, Crhr1, Tas2r105, Htr5a, Cckbr, Tas2r110, Lpar1, C5ar2, Mtnr1a, Ccr9, Fzd8, Htr2b,
Tas2r119, Mrgprd, Fzd2, Ffar2, P2ry13, Adgrg2, Celsr3, Npy2r, Crhr2, Ednra, Adra2a, Cxcr1, Ltb4r1, Grm5, Hrh2, Adra1d
